Organism: Mus musculus
Source: Mouse Genome Informatics, Mammalian Phenotype annotations of single-gene genotypes

Genes whose perturbation gives this phenotype (3):
- Aip (aryl-hydrocarbon receptor-interacting protein): Aip<Gt(RRI002)Byg>/Aip<+> PMID:20709796
- Men1 (multiple endocrine neoplasia 1): Men1<tm1.1Gfk>/Men1<+> PMID:17044021; Men1<tm1Ctre>/Men1<+> PMID:11158604; Men1<tm1Zqw>/Men1<+> PMID:12819299
- Foxo3 (forkhead box O3): Foxo3<tm1.1Rdp>/Foxo3<tm1.1Rdp> PMID:17254969

Phenotype: increased prolactinoma incidence
greater than the expected number of a pituitary adenoma characterized by secretion of prolactin, occurring in a specific population in a given time period
Identifier: MP:0003505
Parent terms: is a increased pituitary adenoma incidence; is a increased pituitary adenohypophysis tumor incidence
